# Antiphospholipid Syndrome

Organism: Homo sapiens
Source: miEAA, HMDD precursor

microRNAs (2):
- hsa-mir-19b-1
- hsa-mir-20a
